Organism: Homo sapiens
Source: Harmonizome dataset DisGeNET Gene-Disease Associations
Set type: disease
Association: gene-disease associations curated from genetic association studies
Measurement: genetic association by data aggregation from genome-wide association and other genetic association studies

Genes (20):
- ALK (ALK receptor tyrosine kinase)
- ARHGEF2 (Rho/Rac guanine nucleotide exchange factor 2)
- ARMH1 (armadillo like helical domain containing 1)
- CD274 (CD274 molecule)
- CSF2 (colony stimulating factor 2)
- EBNA1BP2 (EBNA1 binding protein 2)
- IL9 (interleukin 9)
- LANCL1 (LanC like glutathione S-transferase 1)
- MAPK1 (mitogen-activated protein kinase 1)
- MET (MET proto-oncogene, receptor tyrosine kinase)
- MYC (MYC proto-oncogene, bHLH transcription factor)
- NAPSA (napsin A aspartic peptidase)
- NKX2-1 (NK2 homeobox 1)
- PSMD7 (proteasome 26S subunit, non-ATPase 7)
- RABEPK (Rab9 effector protein with kelch motifs)
- ROS1 (ROS proto-oncogene 1, receptor tyrosine kinase)
- RPSA (ribosomal protein SA)
- TGFBR2 (transforming growth factor beta receptor 2)
- TP63 (tumor protein p63)
- TTF1 (transcription termination factor 1)

Gene list: Carcinoma, Giant Cell
Link: https://www.disgenet.org/browser/0/1/0/C0206703
